Organism: Homo sapiens
Source: miEAA, miRTarBase mature

microRNAs (1):
- hsa-miR-335-5p

microRNA set: TMEM178A
